Gene list: Fat cell - Large Intestine
Species: Homo sapiens
Database: Enrichr library HuBMAP ASCTplusB augmented 2022
Set type: marker genes of a cell type
Resource: https://hubmapconsortium.github.io/ccf-asct-reporter/

Genes (101):
BID RP11-270B14.1 RP11-270C12.3 RP11-270F18.2 RP11-270L13.1 RP11-270M14.1 RP11-271C24.3 RP11-271K11.1 RP11-271K11.5 RP11-271K11.6 RP11-272G22.1 RP11-272G22.2 RP11-272G22.3 RP11-272J7.6 RP11-272L13.2 RP11-272L13.4 RP11-272M24.2 RP11-272P10.3 RP11-273P3.1 RP11-274B18.3 RP11-274B21.1 RP11-274B21.12 RP11-274B21.13 RP11-274B21.2 RP11-274B21.3
RP11-274B21.4 RP11-274B21.5 RP11-274E6.1 RP11-274E7.1 RP11-274E7.2 RP11-274J15.2 RP11-281B1.2 RP11-281H11.2 RP11-281J9.1 RP11-281O15.2 RP11-281O15.5 RP11-281O15.7 RP11-281P11.1 RP11-282M16.1 RP11-282M24.1 RP11-283C24.2 RP11-284B18.3 RP11-284H12.1 RP11-284L19.1 RP11-285A15.1 RP11-285M22.2 RP11-286B5.1 RP11-286H14.1 RP11-286H14.2 RP11-286H14.4
RP11-286N22.8 RP11-287D1.3 RP11-287F9.1 RP11-287J9.1 RP11-288C17.1 RP11-288C17.3 RP11-288D15.1 RP11-288E14.2 RP11-288G3.3 RP11-288G3.4 RP11-288H12.3 RP11-288K12.1 RP11-289A15.1 RP11-289E15.1 RP11-289I10.2 RP11-289I10.3 RP11-289K10.1 RP11-28B23.1 RP11-28O3.1 RP11-28P17.3 RP11-290D2.5 RP11-290H9.2 RP11-290I21.2 RP11-290L1.4 RP11-290L1.6
RP11-290L1.7 RP11-290L7.3 RP11-290L7.5 RP11-290O12.1 RP11-290P14.2 RP11-291C6.1 RP11-291H24.1 RP11-291L19.1 RP11-291L22.9 RP11-291O7.1 RP11-292B8.2 RP11-292I17.1 RP11-292K15.1 RP11-292K15.2 RP11-293A21.2 RP11-293B20.2 RP11-293B7.1 RP11-293D9.2 RP11-293F5.8 RP11-293G6__B.8 RP11-293I14.2 RP11-293K19.1 RP11-294C11.1 RP11-294C11.10 RP11-294C11.11
RP11-294C11.3
